negative regulation of neuron migration
Gallus gallus, Gene Ontology annotations

Any process that stops, prevents or reduces the frequency, rate or extent of neuron migration.

Identifier: GO:2001223
Synonyms: negative regulation of neuron chemotaxis; negative regulation of neuronal migration
Parent terms: is a negative regulation of cell migration; is a regulation of neuron migration
Regulates: negatively regulates neuron migration
Aspect: biological process
Evidence codes: IBA biological aspect of ancestor; IEA electronic annotation

Genes annotated directly (2):
- ADGRG1 (adhesion G protein-coupled receptor G1): involved in, IEA
- NEXMIF (neurite extension and migration factor): involved in, IBA
